Relations of Homo sapiens MAMDC4 in curated interaction databases, through Pathway Commons

MAMDC4 interacts with ADCY6 (BioGRID) [PMID 33961781]; AHCTF1 (BioGRID) [PMID 33961781]; ANGEL2 (BioGRID) [PMID 33961781]; ASPHD2 (BioGRID) [PMID 33961781]; ATP8B2 (BioGRID) [PMID 33961781]; C3orf33 (BioGRID) [PMID 33961781]; CALR (BioGRID) [PMID 33961781]; CENPN (BioGRID) [PMID 33961781]; HSPA5 (BioGRID) [PMID 33961781]; POM121 (BioGRID) [PMID 33961781]; POM121C (BioGRID) [PMID 33961781]; POMT2 (BioGRID) [PMID 33961781]; SLC30A9 (BioGRID) [PMID 33961781]; SUPT7L (BioGRID) [PMID 33961781]; TADA1 (BioGRID) [PMID 33961781]; TAF6L (BioGRID) [PMID 33961781]; TTC28 (BioGRID) [PMID 33961781].